phosphatidylcholine binding
Homo sapiens, Gene Ontology annotations

Binding to a phosphatidylcholine, a glycophospholipid in which a phosphatidyl group is esterified to the hydroxyl group of choline.

Identifier: GO:0031210
Parent terms: is a phospholipid binding; is a cation binding; is a quaternary ammonium group binding
Aspect: molecular function
Evidence codes: IBA biological aspect of ancestor; IDA direct assay; IEA electronic annotation; IMP mutant phenotype; ISS sequence or structural similarity; TAS traceable author statement

Genes annotated directly (27):
- APOA5 (apolipoprotein A5): enables, IDA PMID:16806135
- NF1 (neurofibromin 1): enables, IDA PMID:17187824
- ABCA1 (ATP binding cassette subfamily A member 1): enables, IDA PMID:24097981
- CETP (cholesteryl ester transfer protein): enables, IDA PMID:2833496; IBA
- STARD10 (StAR related lipid transfer domain containing 10): enables, TAS
- VDAC1 (voltage dependent anion channel 1): enables, IDA PMID:31015432
- GPR12 (G protein-coupled receptor 12): enables, IEA
- JCHAIN (joining chain of multimeric IgA and IgM): contributes to, IDA PMID:21786026
- PCYT1A (phosphate cytidylyltransferase 1A, choline): enables, IBA; IEA
- SERPINA5 (serpin family A member 5): enables, IDA PMID:9556620
- CHMP2A (charged multivesicular body protein 2A): enables, IMP PMID:18687924
- APOA4 (apolipoprotein A4): enables, IDA PMID:11940599; IDA PMID:1935934
- APOA2 (apolipoprotein A2): enables, IDA PMID:17264082
- RPE65 (retinoid isomerohydrolase RPE65): enables, ISS
- PCTP (phosphatidylcholine transfer protein): enables, IDA PMID:12055623; TAS; IBA
- VDAC2 (voltage dependent anion channel 2): enables, IDA PMID:31015432
- SCARB2 (scavenger receptor class B member 2): enables, IEA; ISS PMID:29199275
- ESYT2 (extended synaptotagmin 2): enables, IDA PMID:24847877; IBA
- GPR119 (G protein-coupled receptor 119): enables, IEA; IBA
- PITPNA (phosphatidylinositol transfer protein alpha): enables, IMP PMID:14962392; IDA PMID:15522822; IDA PMID:16274224; IDA PMID:22822086; 2 more
- PITPNB (phosphatidylinositol transfer protein beta): enables, IDA PMID:16274224; IBA
- PITPNM1 (phosphatidylinositol transfer protein membrane associated 1): enables, IDA PMID:22822086; IBA
- RASGRP1 (RAS guanyl releasing protein 1): enables, IMP (part of activation of GTPase activity) PMID:23908768
- IGHM (immunoglobulin heavy constant mu): contributes to, IDA PMID:21786026
- CHMP3 (charged multivesicular body protein 3): enables, IMP PMID:18687924
- APOC1 (apolipoprotein C1): enables, TAS PMID:2302419
- PLTP (phospholipid transfer protein): enables, IDA PMID:9132017

Genes annotated directly: enables, IBA (4):
- ESYT1 (extended synaptotagmin 1)
- ESYT3 (extended synaptotagmin 3)
- PCYT1B (phosphate cytidylyltransferase 1B, choline)
- PITPNM2 (phosphatidylinositol transfer protein membrane associated 2)

Shown not to apply (2):
- ANXA13 (annexin A13): enables, IDA PMID:15813707
- SESTD1 (SEC14 and spectrin domain containing 1): enables, IDA PMID:20164195
